transferrin receptor activity
Rattus norvegicus, Gene Ontology annotations

Combining selectively with transferrin, and delivering transferrin into the cell via endocytosis. Transferrin is a major iron carrier protein in vertebrates.

Identifier: GO:0004998
Parent terms: is a cargo receptor activity
Aspect: molecular function
Evidence codes: IBA biological aspect of ancestor; IDA direct assay; IEA electronic annotation; ISO sequence orthology; TAS traceable author statement

Genes annotated directly (2):
- Tfr2 (transferrin receptor 2): enables, IEA; IBA; ISO
- Tfrc (transferrin receptor): enables, IDA PMID:12707050; TAS PMID:9380695; IEA; IBA; 1 more
